# negative regulation of dopamine receptor signaling pathway

Organism: Rattus norvegicus
Source: Gene Ontology annotations
Aspect: biological process
Evidence codes: IDA direct assay; IEA electronic annotation; ISO sequence orthology; ISS sequence or structural similarity

Any process that stops, prevents, or reduces the frequency, rate or extent of dopamine receptor protein signaling pathway activity. A dopamine receptor signaling pathway is the series of molecular signals generated as a consequence of a dopamine receptor binding to one of its physiological ligands.

Genes annotated directly (6):
- Drd2 (dopamine receptor D2): acts upstream of or within, ISO
- Drd3 (dopamine receptor D3): acts upstream of or within, ISO
- Palm (paralemmin): involved in, ISO
- Prkca (protein kinase C, alpha): involved in, IEA; ISO
- Prkcb (protein kinase C, beta): involved in, ISS; ISO
- Rgs4 (regulator of G-protein signaling 4): involved in, IDA PMID:21896332

Identifier: GO:0060160
Synonyms: negative regulation of dopamine receptor signalling pathway
Parent terms: is a negative regulation of G protein-coupled receptor signaling pathway; is a regulation of dopamine receptor signaling pathway
Regulates: negatively regulates G protein-coupled dopamine receptor signaling pathway
